USF2 (upstream transcription factor 2, c-fos interacting)
Homo sapiens, ChEA3, ARCHS4 co-expression library

Content: the 300 genes whose expression follows the factor's most closely across public RNA-seq samples

Co-expressed genes (300):
OR4C50P, OR10AB1P, SLCO3A1, CNGA2, OR7G3, OR4S2, GJA8, OR7G15P, GAPDHP34, KCNJ18, NAB2, FAM27E3, OTOP3, OR11H4, OR2S1P, OR2S2, CA15P2, NDFIP1P1, GGT7, MT1JP, OR10J1, OR4C2P, OR10J8P, KLF16, IFNWP2,
RPS15AP7, MTND6P1, RNF157, PIGPP2, IGHV1OR15-9, MIX23P2, OR5AP1P, OR52Z1, OR2F1, OR13C7, OR4D1, MIPEPP2, PITPNM2, CFAP65, TGFB1, OR51H1, OR7A3P, CACNA1I, C1QL4, OR4D7P, PRSS58, OR1E3, TPM3P3, OR10J2P, RXFP3,
TCP11X3P, SHPK, OR4C6, OR4D2, ATG3P1, OR1E1, KCNQ4, CD2BP2, NYAP1, DLG4, IFITM5, RABEPKP1, SSU72L6, MRPS11P1, PPP1R26P2, CTNND2, MAPKAPK3, OR52H2P, ARMC12, OR52K2, NDUFS8, SMG5, RANBP10, RBM22P12, PRR14,
OR8C1P, PKN1, ASXL1, ABCF2P1, HDAC5, OR5D3, PHF2, ZSWIM8, PLEKHM2, OR2AM1P, PRDM13, UBALD2, HK2P1, EPHA8, STIM1, PPP1R9B, KLF7, TMEM259, TRAPPC1, RNF126, LRFN1, OR2D2, GRK2, ADRA1A, ASIC5,
KCNG2, ATXN7L3, SUN2, GRIN2D, TLE5, PPP1R12C, SHC1, MYO9B, SLC16A6P1, ARHGDIA, GNAI2, FBRS, RBM10, PCDHA8, ZNF865, PPP6R1, CIC, CD247, OGFR, ABHD17A, EHBP1L1, RAPGEF1, SZRD1, FMNL1, PIGL,
MLLT6, SNRNP70, PBX2, DNM2, PHB1P1, MINK1, CSK, GTF3AP1, ZMIZ2, ZNHIT1P1, ARAP1, PIP5K1P1, GRINA, DQX1, LZTS2, GNB2, KCNAB2, PRKACA, FBXL19, BTBD2, MAP3K11, CTDNEP1, NUCB1, ZBTB7B, SYT2,
CSNK1G2, PITPNM1, ANAPC2, SIRPA, MAN2B1, WDTC1, ULBP3, SCAF1, CHMP4B, TSKS, RBM42, SBNO2, CLCN7, FBRSL1, BAG6, GRIK4, KCNQ1, GNA12, LENG8, OR10J3, EFHD2, MAP7D1, SIRPAP1, PNPLA6, NOP53,
WDR81, OR3A1, WASH2P, SBF1, ARHGEF2, OR52U1P, UPF1, RAB35, U2AF2, SH3BP1, R3HDM4, ARHGEF1, REXO1, UBE2SP2, MAP2K2, GSK3A, CLASRP, ATP6V0C, OR8T1P, SLC35H1, MAPKAPK2, TRPM2, PREX1, OR10Q2P, RAB5C,
CA15P1, SCN5A, KLF13, GRK6, DLGAP3, VASP, PRR12, FAM219A, TYK2, PACS1, INPPL1, TNFRSF14, RXRA, ATXN7L2, SEPTIN9, DGKZ, DENND4B, IRF2BP1, EML3, CTSZ, STK40, DCAF15, GRN, CARM1, MAPK8IP3,
TCIRG1, ITPK1, INO80E, STAT6, PRKCSH, CENPB, GMIP, MARK2, ASCL5, KMT2B, DNAJB2, WAS, SF1, NEURL4, FOXB2, SH3BP5L, PRKCD, SPI1, MGAT4B, KAT2A, ARRB2, ARHGAP45, APH1A, TNK2, UNC93B1,
ZER1, WBP2, OR4B1, TAOK2, ARHGAP4, CEBPB, TFE3, STRN4, HLA-B, AKT1, PPP1R18, SF3B4, CAPNS1, ZYX, ARHGEF11, N4BP3, ZNF787, NELFB, SART1, PLEKHO2, KIAA0930, IQSEC1, AP1B1, ELF4, MEF2D,
ERF, HLA-A, PRRC2A, HNRNPUL1, CRTC2, PIP5K1C, HDAC10, TLN1, MED25, FAM53B, DNAJC5, CYBA, STK11, XAB2, ANXA11, ITGB2, MAZ, OR9M1P, LAMP1, RPS6KA4, ABR, CYP4F23P, SDF4, CYTH4, LGALS9
